Organism: Homo sapiens
Source: Alliance of Genome Resources disease annotations
Evidence codes: IAGP association of genotype and phenotype; IEA electronic annotation

Associated genes (1):
- FRRS1L (ferric chelate reductase 1 like): implicated via orthology, IEA based on Frrs1l (Mmu) | implicated, IAGP

Disease: developmental and epileptic encephalopathy 37
A developmental and epileptic encephalopathy characterized by onset of intractable seizures or abnormal movement in the first years of life and developmental delay or regression after seizure onset that has material basis in homozygous or compound heterozygous mutation in the FRRS1L gene (604574) on chromosome 9q31.
Identifier: DOID:0080435
Synonyms: DEE37; early infantile epileptic encephalopathy 37; EIEE37
Parent terms: is a early infantile epileptic encephalopathy; is a autosomal recessive disease; is a developmental and epileptic encephalopathy
